SCRT1 (scratch family transcriptional repressor 1) (part 3 of 4)
Homo sapiens, UniBind robust binding sites

Method: ChIP-seq peaks with a well-placed motif match, within 1000 bases of a transcription start site; from most of the collection's experiments

Genes with a site, most supported first, continued:
SLC39A11, SSTR2, ENSG00000264860, ENSG00000265469, COG1, CPSF4L, CDC42EP4, SDK2-AS1, ENSG00000234721, AC125421.2, GPRC5C, CD300LD-AS1, AC064805.1, NHERF1, FDXR, USH1G, OTOP2, OTOP3, HID1, JPT1, MRPS7, GGA3, MIF4GD, MIF4GD-DT, SLC25A19,
GRB2, MIR3678, MIR6785, LLGL2, SMIM5, ITGB4, H3-3B, FOXJ1, RNF157-AS1, PRCD, CYGB, AC015802.5, ST6GALNAC2, ENSG00000274051, ENSG00000267168, SEC14L1, SNHG20, SCARNA16, MIR6516, AC021683.6, AC021683.5, SYNGR2, TMEM235, LINC01993, USP36,
ENSG00000279339, LGALS3BP, C1QTNF1, RBFOX3, ENPP7, CBX8, ENSG00000289689, AC087741.1, SLC26A11, SGSH, LOC124904076, CHMP6, ACTG1, AC139149.1, PDE6G, MIR6786, ARHGDIA, AC145207.6, ANAPC11, PCYT2, AC129510.1, SLC16A3, MIR6787, UTS2R, AC132938.1,
ENSG00000279744, AC068014.1, METRNL, IL9RP4, USP14, CETN1, TYMS, ENSG00000176912, AP001178.1, AP001020.1, YES1, AP000894.4, ENSG00000266575, AP005136.3, MYL12A, AP005329.3, MYL12B, MYL12-AS1, MIR6718, AP001496.1, RNU6-349P, AP005205.1, LOC101927188, AP005062.1, ANKRD12,
NDUFV2-AS1, AP005432.2, AP005432.1, AP005209.2, AP006219.3, ENSG00000263682, LINC01928, GNAL, ENSG00000267333, IMPA2, ENSG00000266995, ENSG00000267292, ENSG00000267076, RNU6-170P, ENSG00000267199, AP005482.3, AP005131.1, ENSG00000266954, RNMT, MIMS1, GREB1L, GREB1L-DT, LOC124900410, GREB1L-AS1, ABHD3,
MIB1, RN7SL233P, MIR133A1, ENSG00000264289, RNA5SP451, AC011731.1, ANKRD29, LAMA3, CABYR, LINC01915, RN7SL97P, ENSG00000266227, AC090206.1, KCTD1, DSG2, AC021549.1, LOC100287539, ENSG00000263450, CCDC178, NOL4, AC104985.1, ENSG00000280406, MAPRE2, AC015967.1, ZSCAN30,
ELP2, SLC39A6, ENSG00000288917, ENSG00000267337, SLC14A1, PSTPIP2, ATP5F1A, ST8SIA5-DT, ENSG00000279354, AC012254.3, HDHD2, ZBTB7C, C18orf32, AC100778.3, MIR1539, ENSG00000266997, ENSG00000267591, MBD1, RPLP0P11, MAPK4, HNRNPA3P16, SMAD4, ENSG00000289868, RNU1-46P, RAB27B,
AC022031.1, NEDD4L, MIR122HG, ALPK2, GRP, CCBE1, AC010776.2, RN7SL342P, RNU6-567P, AC027514.1, AC064801.1, BCL2, KDSR, KDSR-DT, VPS4B, ENSG00000275448, LINC01916, AC026585.1, ENSG00000264845, SOCS6, LINC02582, CNDP2, CNDP1, ZNF407, AC034110.1,
AC027575.2, ENSG00000265261, AC018529.1, GALR1, ENSG00000267628, AC114341.1, C2CD4C, RNA5SP462, GZMM, HCN2, ENSG00000267036, PALM, KISS1R, AC005379.1, AC004528.1, CNN2, ABCA7, ENSG00000279753, ARHGAP45, GPX4, CIRBP, CIRBP-AS1, AC005330.1, RN7SL477P, RNU6-1223P,
CSNK1G2, AC005306.1, MKNK2, AMH, JSRP1, AC006538.1, TLE5, ENSG00000279599, MFSD12, AC005786.2, ENSG00000266959, ENSG00000279590, ATCAY, DAPK3, AC104521.1, ENSG00000280239, ENSG00000267408, TIPE1, DPP9, AC005523.2, ZNRF4, HSD11B1L, CATSPERD, LONP1, FUT6,
FUT3, NDUFA11, ENSG00000267740, VMAC, ENSG00000267314, ACSBG2, ENSG00000284490, CLPP, AC011491.3, PSPN, SLC25A23, TNFSF9, ENSG00000269546, RPL7P50, AC008760.2, PEX11G, SAXO5, ZNF358, RETN, TRAPPC5, CLEC4M, TGFBR3L, ENSG00000268149, CTXN1, ENSG00000269139,
ELAVL1, CCL25, ADAMTS10, ZNF558, OR7G2, OR7G1, OR7D4, FBXL12, UBL5, PIN1, PIN1-DT, AC008742.1, COL5A3, ICAM4, ZGLP1, RAVER1, AC114271.1, PDE4A, ATG4D, ILF3-DT, QTRT1, MIR6793, YIPF2, TIMM29, RN7SL192P,
DOCK6, RAB3D, TMEM205, CCDC159, SWSAP1, AC024575.1, EPOR, CNN1, AC008543.3, ZNF823, ZNF433-AS1, ENSG00000286098, ZNF433, ZNF136, ZNF44, ZNF442, ENSG00000196826, ENSG00000230310, ZNF564, AC018761.4, FBXW9, SNORD41, AC018761.1, RTBDN, MAST1,
FARSA-AS1, LYL1, STX10, YJU2B, RFX1, AC022098.4, C19orf67, ASF1B, ADGRL1-AS1, ADGRE5, PKN1, ENSG00000224543, OR1I1, ENSG00000268564, EPHX3, ENSG00000270802, OR10H1, TPM4, AP1M1, AC020911.3, AC008764.5, MED26, ENSG00000141979, RN7SL823P, USE1,
MRPL34, MVB12A, SLC27A1, MAP1S, FCHO1, ENSG00000273654, IL12RB1, MAST3, ENSG00000269145, MPV17L2, RAB3A, PDE4C, IQCN, PGPEP1, AC010335.1, ELL, CRTC1, ENSG00000064489, RFXANK, ENSG00000213999, BORCS8, ENSG00000266904, ZNF56P, ZNF85, ZNF431,
ENSG00000268278, ZNF100, ZNF724, ZNF675, SLC25A1P5, ENSG00000267389, ENSG00000267630, AC005307.1, AC005616.1, AC005394.1, UQCRFS1, UQCRFS1-DT, VSTM2B-DT, C19orf12, ENSG00000289030, ENSG00000288072, AC011507.1, PDCD5, ENSG00000267725, SLC7A10, AC008738.6, AC008738.2, ENSG00000243864, CEBPG, KCTD15,
RN7SL150P, AC016587.1, AC010504.1, ENSG00000269811, ENSG00000279971, ZNF181, AC020910.5, FAM187B2P, LSR, MIR5196, ENSG00000268222, AC002511.1, DMKN, HAUS5, HAUS5-DT, RBM42, ETV2, UPK1A, IGFLR1, PRODH2, RN7SL402P, ENSG00000267786, ENSG00000267113, WDR62, THAP8,
TBCB, POLR2I, ENSG00000279504, LINC00665, ZNF566, ZNF566-AS1, ZNF260, ZNF382, ZNF461, ZNF567, ENSG00000225975, ZNF790, ZNF345, ENSG00000291239, ZNF568, ZNF420, AC010632.1, ZNF585A, ZNF585B, LINC01535, ZNF527, ZNF570, ZNF569, ZNF793, ZNF607,
ENSG00000267552, GGN, SPRED3, TSLIG3C, RYR1, MAP4K1-AS1, SIRT2, NFKBIB, SARS2, MRPS12, FBXO17, AC011455.6, AC010605.1, IFNL1, PAF1, MED29, TIMM50, DLL3, EID2B, AC011500.3, EID2, ENSG00000269588, ENSG00000269188, ENSG00000268153, LOC100129935,
ENSG00000268243, LGALS17A, ENSG00000268088, MIR6719, DYRK1B, ZNF546, VN1R96P, PLD3, SERTAD1, AC010271.2, LTBP4, COQ8B, SNRPA, ACTMAP, CYP2T1P, CYP2G1P, DMAC2, LINC01480, ENSG00000291001, RPS19, ZNF574, POU2F2, ENSG00000254887, MIR4323, DEDD2,
GSK3A, ENSG00000279539, ERF, ENSG00000268643, CIC, PAFAH1B3, TMEM145, LIPE, ENSG00000213904, CEACAM1, PSG6, CEACAMP7, LINC03078, XRCC1, PINLYP, L34079.3, ENSG00000268361, ZNF576, IRGQ, SRRM5, ENSG00000283525, LYPD5, ZNF283, ZNF45, ZNF155,
ZNF284, ENSG00000270679, ZNF235, ENSG00000267188, ZNF229, BCAM, APOC1P1, TRAPPC6A, BLOC1S3, KLC3, ERCC1, RN7SL836P, MIR642A, MIR642B, FBXO46, ENSG00000267395, DMPK, RSPH6A, SYMPK, FOXA3, PNMA8A, AC011484.1, PNMA8B, GNG8, ENSG00000211513,
BBC3, MEIS3, AC011466.1, CARD8, CARD8-AS1, EMP3, SYNGR4, GRWD1, HSD17B14, DHDH, SNRNP70, LIN7B, GFY, SLC17A7, SNORD35A, MIR150, FCGRT, RRAS, PRMT1, TBC1D17, AKT1S1, IL4I1, MIR4751, KCNC3, POLD1,
SPIB, GARIN5A, EMC10, ENSG00000268518, JOSD2, AC010325.2, C19orf48P, KLK1, KLKP1, KLK5, KLK12, ENSG00000267990, LIM2, ENSG00000268889, ENSG00000269388, LINC01530, SPACA6, FPR2, ZNF616, PPP2R1A, AC010320.1, ZNF808, ZNF83, ZNF321P, ZNF813,
ZNF331, MIR519A1, PRKCG, CACNG6, MBOAT7, TSEN34, LILRB5, YME1L1P2, LILRB2, TTYH1, LENG9, ENSG00000235181, NCR1, RDH13, PPP1R12C, ENSG00000267110, DNAAF3, LOC124904795, HSPBP1, KMT5C, AC020922.3, RPL28, TMEM238, ZNF865, ZNF581,
ZNF580, NLRP5, LINC01864, ZNF444, GALP, ZSCAN5A, ZSCAN5A-AS1, USP29, ZNF543, ZNF547, TRAPPC2B, ENSG00000268133, ZNF772, ENSG00000268163, ENSG00000268266, ZNF416, ZNF530, ZNF211, ZNF552, ZNF418, ZSCAN18, ZNF544, ENSG00000283515, ERVK3-1, A1BG-AS1,
RNF225, ENSG00000232098, ZNF324B, SLC27A5, MIR6807, MZF1, TMEM18, TMEM18-DT, ENSG00000290112, ENSG00000225234, COLEC11, AC010907.2, RSAD2, MBOAT2, LOC105373418, RRM2, NOL10, PDIA6, KCNF1, SLC66A3, ROCK2, GREB1, MIR4429, MIR3681HG, ENSG00000290030,
ENSG00000231031, RN7SL104P, MSGN1, KCNS3, LINC01376, MIR4757, WDR35, WDR35-DT, LAPTM4A, ENSG00000223734, PUM2, HS1BP3, RNA5SP87, LINC01884, AC012506.1, ENSG00000279526, ITSN2, NCOA1, ADCY3, EFR3B, ENSG00000229593, ENSG00000289567, ENSG00000217643, ASXL2, ENSG00000231655,
ENSG00000214465, TMEM214, ABHD1, ENSG00000236099, EIF2B4, SNX17, NRBP1, CCDC121, GPN1, SUPT7L, SLC4A1AP, MRPL33, PPP1CB, LOC100505774, ALK, RN7SL516P, ENSG00000288553, ENSG00000280154, ENSG00000278908, AL133247.1, AL133245.1, MIR558, AL133243.1, TTC27, LINC00486,
LOC100271832, ENSG00000228262, EIF2AK2, SULT6B1, CEBPZOS, PRKD3, QPCT, ENSG00000285925, CDC42EP3, PIRAT1, ENSG00000235848, RNU6-951P, RPLP0P6, ENSG00000232518, ENSG00000232114, CDKL4, ENSG00000236533, LINC01914, LINC02898, EML4-AS1, COX7A2L, ENSG00000286796, ZFP36L2, LINC01126, ENSG00000252804,
THADA, PREPL, CAMKMT, ENSG00000278957, ENSG00000276229, ENSG00000277809, RN7SL414P, ENSG00000232696, AC017006.1, ENSG00000222005, MCFD2-AS1, AC093732.1, EPCAM, MSH6, CIMIP6, SPTBN1, RTN4, MTIF2, PNPT1, LOC124900539, FANCL, AC007250.1, AC007100.1, PUS10, PEX13,
XPO1, COMMD1, B3GNT2, TMEM17, AC092567.1, AC009501.3, AC012368.1, LINC00309, LINC01805, LINC02579, LINC02576, SPRED2, MEIS1, LINC02831, ENSG00000229948, SMANTIS, GMCL1, MXD1, TIA1, PCYOX1, TIMCC, AC022201.2, AC022201.1, TGFA-IT1, ENSG00000235035,
ADD2, ENSG00000231386, TEX261, ENSG00000258881, ENSG00000234896, DYSF, SPR, LOC112268419, ENSG00000257800, MTHFD2, ENSG00000264324, DCTN1, INO80B, INO80B-WBP1, LBX2, LOXL3, POLE4, CTNNA2, ENSG00000276362, RETSAT, KDM3A, CHMP3, LOC100419917, FOXI3, EIF2AK3,
EIF2AK3-DT, ENSG00000237383, ENSG00000235186, LINC03052, ENSG00000291126, ENSG00000236431, AC012307.1, TMEM127, AC021188.1, LMAN2L, MIR3127, ENSG00000273265, FAM178B, LOC100420569, ANKRD36, CRACDL, TSGA10, AC079447.1, C2orf15, LONRF2, LINC01849, IL1R1-AS1, IL36R, ENSG00000256637, LINC01831,
AC068057.1, LOC124900520, ENSG00000234177, ENSG00000213301, ENSG00000289498, LINC01159, GPR45, AC108058.1, AC018802.2, SULT1C2, SULT1C4, MIR4265, NPHP1, BCL2L11, AC108463.2, RPL34P8, ENSG00000225496, POLR1B, IL36RN, IL38, ZNG1B, DDX18, LOC102723413, AC009303.3, MARCO,
C1QL2, DBI, C2orf76, SCTR, PTPN4, AC073257.1, AC023347.1, ENSG00000290113, ENSG00000235128, RNU7-182P, AC010976.1, ENSG00000229173, RPL14P6, RPL21P34, SMPD4, MED15P5, RPL19P4, PLEKHB2, MTCO1P18, SMPD4BP, MZT2A, NCKAP5-AS2, AC092623.1, MGAT5, CCNT2,
ENSG00000224043, R3HDM1, ZRANB3, UBXN4, DARS1-AS1, THSD7B, ENSG00000237939, ARHGAP15, AC079793.1, AC079584.1, ZEB2, ENSG00000279876, RNU6-1275P, EPC2, KIF5C, ENSG00000286335, LYPD6, RND3, RBM43, RIF1, NEB, AC097448.1, STAM2, ARL6IP6, PRPF40A,
RPRM, ENSG00000213194, ACVR1, AC005042.2, PKP4-AS1, ENSG00000243792, ENSG00000270893, ENSG00000227055, RBMS1, MIR4785, PSMD14, PSMD14-DT, TBR1, DPP4, IFIH1, RNA5SP111, SLC38A11, AC019197.1, CSRNP3, GALNT3, TTC21B, SCN9A, SCN7A, LRP2, BBS5,
ENSG00000251569, ENSG00000229827, METTL5, ENSG00000227176, MYO3B-AS1, GAD1, AC007405.2, ENSG00000234061, ENSG00000232555, ENSG00000232788, PDK1, ENSG00000225205, AC016737.1, OLA1, CIRSR, SCRN3, GPR155, ENSG00000226853, CHRNA1, AC010894.3, ATP5MC3, HOXD13, HOXD11, HOXD10, ENSG00000237380,
LOC105373757, HNRNPA3, AC079305.3, MIR4444-1, NFE2L2, MIR3128, RBM45, AC010680.1, CCDC141, SESTD1, AC093911.1, ZNF385B, MIR1258, NEUROD1, CERKL, DNAJC10, RPL31P15, FSIP2, ENSG00000226747, GULP1, ENSG00000213601, ENSG00000276828, ASNSD1, ASDURF, ENSG00000286165,
PMS1, ORMDL1, AKAP19, HIBCH, INPP1, NAB1, AC005540.1, AC067945.2, STAT4, MYO1B, MYO1B-AS1, RNU6-1045P, CAVIN2, ENSG00000233766, TMEFF2, ENSG00000235218, DNAH7, STK17B, PGAP1, COQ10B, TYW5, MAIP1, CFLAR, CFLAR-AS1, CASP8,
TMEM237, AC007279.2, FAM117B, ICA1L, KRT8P52, ENSG00000225216, INO80D, HMGN1P6, RN7SKP260, VPS26CP1, ENSG00000237892, ENSG00000229647, CCNYL1, PLEKHM3, CRYGEP, ENSG00000228380, H3P9, UNC80, ACADL, ENSG00000231017, ERBB4, LOC102724849, ENSG00000237525, LINC01963, IGFBP2,
IGFBP5, ENSG00000233143, TNS1, RUFY4, ARPC2, CATIP, CTDSP1, VIL1, BCS1L, ZNF142, TTLL4, LINC01494, CFAP65, GLB1L, DNAJB2, MIR153-1, SPEG, ASIC4, MIR3132, RN7SKP213, STK11IP, ENSG00000290000, ENSG00000226666, PAX3, CCDC140,
SGPP2, AP1S3, COL4A4, COL4A3, CCL20, RNU6-624P, ENSG00000203387, SP110, AC017104.6, ENSG00000277986, DIS3L2, AC019130.1, ENSG00000204121, AC068134.2, ECEL1, EIF4E2, TIGD1, MIR5001, USP40, UGT1A5, UGT1A3, UGT1A1, ENSG00000237784, AC097713.3, LOC101927896,
UBE2F, ERFE, HES6, PER2, ENSG00000283635, ENSG00000274346, AC145625.2, OR5S1P, GPC1, RNPEPL1, CAPN10, CAPN10-DT, KIF1A, SNED1, ANO7, HDLBP, SEPTIN2, ENSG00000224232, MIR3133, NEU4, LOC124905349, AC093642.1, SLC52A3, RPS10P5, SDCBP2,
SDCBP2-AS1, NSFL1C, SIRPG, ENSG00000236550, PDYN, ENSG00000227663, TGM3, ZNF343, ENSG00000256566, UBOX5, FASTKD5, DDRGK1, MAVS, SMOX, RPS4XP2, RPS21P7, LINC00654, SHLD1, RN7SL498P, AL035461.2, CRLS1, ENSG00000271565, HSPBAP1P1, ENSG00000182621, ENSG00000276385,
AL023913.1, BTBD3, SPTLC3, SEL1L2, MACROD2, LOC100286962, RN7SL14P, ENSG00000237259, DZANK1, POLR3F, SEC23B, DTD1, ENSG00000232136, LINC00652, LCDR, NAA20, AL049648.1, RN7SKP140, ENSG00000289431, ENSG00000233492, LOC284788, LINC00261, NXT1, LINC01431, CST9L,
CST1, ENSG00000232200, GAPDHP53, AL157413.1, LOC284798, ENSG00000236542, DEFB123, RNU6-384P, AL110115.2, MYLK2, PDRG1, AL049539.1, TSPY26P, POFUT1, PLAGL2, KIF3B, ENSG00000287850, BPIFA3, AL121901.1, RPL12P3, E2F1, PXMP4, ZNF341-AS1, AL109824.1, MYH7B,
GSS, EDEM2, PROCR, ENSG00000235214, EIF6, RPL37P1, SPAG4, CPNE1, RNU6-937P, EPB41L1, DLGAP4, SRC, BLCAP, TTI1, TGM2, AL391095.3, SNHG17, SNORA71A, ENSG00000213959, SLC32A1, ENSG00000223864, SNHG35, LPIN3, ENSG00000288843, NEFHP2,
SRSF6, ENSG00000288000, MYBL2, FITM2, HNF4A-AS1, RIMS4, SLPI, DBNDD2, PIGT, LOC107987282, WFDC9, WFDC10B, MIR3617, ENSG00000226188, RNU6ATAC38P, ACOT8, ZSWIM3, ELMO2, OCSTAMP, TP53RK, ENSG00000271784, EYA2, RNU6-497P, AL137078.2, SNAP23P1,
KCNB1, LINC01273, PTPN1, DPM1, NFATC2, AL031674.1, ZNF217, BCAS1, MIR4756, ENSG00000228601, GCNT7, ENSG00000280220, ENSG00000290004, RBM38, ENSG00000218018, PCK1, VAPB, GNAS, ENSG00000225806, NELFCD, ENSG00000285091, ATP5F1E, ENSG00000289837, PHACTR3, ENSG00000228340,
CDH4, PSMA7, AL354836.1, MIR4758, MIR1-1, SLCO4A1, AL357033.1, LINC00659, TCFL5, ENSG00000272259, COL20A1, ENSG00000226390, GMEB2, MHENCR, RTEL1-TNFRSF6B, RTEL1, LIME1, ENSG00000268858, DNAJC5, MIR647, MIR1914, UCKL1, AL121581.2, ENSG00000275945, ABCC13,
MIR99AHG, AP001172.2, ENSG00000215369, CHODL, MRPL39, ATP5PF, GABPA, APP, APP-DT, ADAMTS5, HEMK2, RWDD2B, MAP3K7CL, LINC00189, ENSG00000156273, LINC00307, KRTAP13-3, KRTAP6-1, KRTAP20-2, HUNK, MRAP-AS1, OR7E23P, LOC124905012, LINC01690, OLIG2,
IFNAR1, ENSG00000289238, ENSG00000237945, ATP5PO, RCAN1, ENSG00000288711, ENSG00000159216, MIR802, LINC01436, ENSG00000189089, CBR3-AS1, ATP5MFP1, ENSG00000223741, HLCS, HLCS-AS1, VPS26C, AP001412.1, ENSG00000223608, LOC101928398, ENSG00000232608, ENSG00000238141, ENSG00000255568, GET1, ENSG00000227406, LCA5L,
SH3BGR, B3GALT5, IGSF5, DSCAM, YRDCP3, MX2, LOC124900472, MIR6814, UMODL1, AP001625.1, LINC01671, PKNOX1, ENSG00000237864, PDXK, PFKL, KRTAP12-1, ENSG00000236382, UBE2G2, ENSG00000236519, AL844908.1, SSR4P1, AL133499.1, ADARB1, ENSG00000289448, COL18A1,
ENSG00000273796, PCBP3, AJ239328.1, COL6A2, SPATC1L, ENSG00000228404, LSS, MCM3AP-AS1, DIP2A-IT1, VWFP1, ADA2, CECR3, CECR2, BID, AC008079.1, AC023490.2, GGTLC3, ENSG00000270393, AC004471.1, AC004471.2, ENSG00000260924, ENSG00000289481, CLTCL1, HIRA, UFD1,
CDC45, CLDN5, ENSG00000230485, GNB1L, RTL10, ENSG00000289960, COMT, DGCR8, AC006547.2, SNORA77B, LINC00896, ZNF74, KLHL22, THAP7, THAP7-AS1, AC002472.1, LRRC74B, ENSG00000206145, ENSG00000290799, BCRP2, RNA5SP493, ENSG00000249333, IGLVI-63, ENSG00000227710, IGLV6-57,
ENSG00000228050, LOC100533679, IGLV1-51, ASH2LP3, IGLV7-46, ENSG00000232603, IGLV5-45, IGLV1-44, ZNF280B, PRAME, PRAME-AS, ENSG00000253338, ENSG00000253546, ENSG00000211673, ATP5PFP2, AP000345.3, LOC124900476, GUSBP11, ENSG00000290440, C22orf15, ENSG00000251357, AC253536.3, ADORA2A, LOC124905092, CRYBB3,
LOC105372969, ENSG00000285690, IGLL3P, LRP5L, GRK3, GRK3-AS1, ENSG00000232050, TPST2, AL008638.3, AL008638.4, MN1, ENSG00000276675, TTC28, MIR5739, ENSG00000224256, ZNRF3, ZNRF3-AS1, KREMEN1, AL021393.1, ENSG00000280968, NIPSNAP1, ZMAT5, UQCR10, AC003681.1, ENSG00000227201,
TBC1D10A, SEC14L2, LOC105372990, ENSG00000230137, SEC14L6, SLC35E4, DUSP18, OSBP2, ENSG00000237977, MORC2, AC005005.4, SMTN, AC005005.3, SELENOM, INPP5J, LIMK2, EIF4ENIF1, AL096701.4, PISD, ENSG00000230866, RN7SL305P, RPS17P16, ENSG00000254127, RFPL2, SLC5A4-AS1,
RFPL3S, ENSG00000274170, BPIFC, ENSG00000236054, Z73495.1, TIMP3, SYN3, Z82173.1, LARGE-AS1, ENSG00000232081, LARGE1, LINC01399, HMGXB4, HMOX1, MB, APOL6, MTCO2P20, MTCO1P20, MTCYBP34, APOL4, APOL2, MYH9, ENSG00000237668, MPST, TST,
ENSG00000231467, ENSG00000235237, LOC100506271, GGA1, GALR3, ANKRD54, EIF3L, ENSG00000278948, SOX10, Z98749.1, TPTEP2-CSNK1E, ENSG00000291015, JOSD1, AL021707.8, SUN2, APOBEC3D, AL031590.1, ADSL, ENSG00000284431, ENSG00000229999, MRTFA, JTBP1, MIR4766, MIR6889, RANGAP1,
ACO2, PMM1, CCDC134, MIR378I, NDUFA6, ENSG00000227370, NDUFA6-DT, LINC01315, A4GALT, TTLL1, BIK, SCUBE1-AS2, ENSG00000223843, SULT4A1, PARVG, Z82243.1, KIAA0930, Z95331.1, WNT7B, LOC124905134, AL121672.1, TBC1D22A, BRD1, IL17REL, TRABD,
LMF2, SYCE3, U62317.3, AC087428.1, ENSG00000253049, CRBN, AC023483.1, ITPR1, ITPR1-DT, ENSG00000275981, CD24P5, ARL8B, RN7SL553P, SSUH2, OR7E122P, BRPF1, TTLL3, CRELD1, RNU6-670P, ATP2B2-IT1, LINC00606, SLC6A1, ENSG00000225275, ACTG1P12, RAF1,
ENSG00000290072, AC034198.2, FGD5P1, TMEM43, ENSG00000228242, XPC, LSM3, FGD5, ENSG00000290932, CAPN7, RN7SL110P, ANKRD28, GALNT15, RPL31P19, ENSG00000214286, SATB1, ENSG00000228956, MIR3135A, ENSG00000223791, ENSG00000265028, EIF3KP2, RARB, ENSG00000213877, NEK10, AC099535.2,
CMC1, RBMS3-AS2, GADL1, OSBPL10-AS1, GPD1L, CMTM8, AC097639.1, CNOT10, CCR4, MLH1, EPM2AIP1, ENSG00000290076, XYLB, ACVR2B, ACVR2B-AS1, GORASP1, CSRNP1, AC092053.2, SLC25A38, AC104850.2, AC092058.1, AC009743.1, ULK4, ENSG00000235339, VIPR1,
ENSG00000232354, SS18L2, ABHD5, TCAIM, AC104187.1, ZNF445, CLEC3B, ENSG00000232455, RN7SL145P, CCR3, CCR5, RTP3, LRRC2-AS1, ENSG00000288718, PRSS50, CCDC12, NBEAL2, MRPL57P3, ENSG00000280173, PTPN23, ENSG00000274420, MIR1226, MAP4, TREX1, SHISA5,
PFKFB4, AC137630.4, USP19, IHO1, AC121247.1, USP4, DAG1, BSN, BSN-DT, APEH, RNF123, MST1, TRAIP, MON1A, GNAT1, GNAI2, U73169.1, RASSF1, RASSF1-AS1, CACNA2D2, DCAF1, PCBP4, ACY1, POC1A, TWF2-DT,
SEMA3G, NT5DC2, UQCC5, NEK4, STIMATE, STIMATE-MUSTN1, ENSG00000272305, SELENOK, WNT5A, ERC2, ARHGEF3, IL17RD, DENND6A, DENND6A-DT, PDHA1P1, WDR53P1, PDHB, FAM107A, PTPRG, RNU2-10P, ENSG00000237456, FEZF2, SYNPR-AS1, PRICKLE2, PRICKLE2-DT,
RPL17P17, KBTBD8, AC020655.1, FRMD4B, MIR1284, EIF4E3, GPR27, ENSG00000285708, LINC00870, LINC00877, AC134508.1, ENSG00000163602, LOC124909396, SHQ1, PSMD12P1, PDZRN3-AS1, OR7E22P, CHMP2B, CGGBP1, LOC128031834, C3orf38, ABCF2P1, NSUN3, DHFR2, CRYBG3,
ENSG00000282527, AC026100.1, OR5H2, OR5K3, TOMM70, LNP1, ABI3BP, ENSG00000242573, CCDC54, BBX, NECTIN2P1, PHLDB2, SLC35A5, DNAJB1P2, BOC, CFAP44-AS1, SPICE1, ENSG00000285943, USF3, GRAMD1C, QTRT2, CCDC191, ZBTB20, ZBTB20-AS4, GAP43,
RN7SL815P, TUSC7, LINC00901, ENSG00000274732, IGSF11, POGLUT1, CD80, GPR156, BTNL12P, STXBP5L, AC072026.2, POLQ, EAF2, IQCB1, ILDR1, FAM162A, ENSG00000242531, WDR5B-DT, SEC22A, AC112503.1, ADCY5, HACD2, ENSG00000239523, MYLK, ENSG00000250174,
ENSG00000288806, KALRN, HEG1, YTHDF3P1, ALDH1L1-AS1, ALDH1L1, ALDH1L1-AS2, CHST13, AC133681.1, TPRA1, ENSG00000239503, ENSG00000242992, CIDECP2, ACAD9, ACAD9-DT, H1-10, ENSG00000248916, RPL32P3, COL6A5, ATP2C1, CPNE4, UBA5, ACAD11, DBR1, ARMC8,
RBP2, NMNAT3, AC110716.1, ENSG00000249290, ENSG00000249305, ENSG00000288585, RASA2-IT1, RNF7, ENSG00000285558, GRK7, RNU1-100P, PAQR9, SLC9A9, DIPK2A, RNA5SP144, PLSCR4, PLSCR2, ENSG00000279320, ENSG00000243620, ZIC4, AC092958.3, AGTR1, GYG1, ENSG00000241985, ENSG00000239265,
IGSF10, MBNL1, MBNL1-AS1, LOC102724289, PLCH1, MISO1, SLC33A1, ENSG00000284952, LOC105374174, ENSG00000174930, KCNAB1, AC091607.2, ENSG00000230457, CCNL1, RNA5SP146, AC092944.1, LXN, MFSD1, AC080013.5, ENSG00000243116, IL12A, SMC4, SPTSSB, LINC01192, SI,
SSBL6P, ZBBX, WDR49, MYNN, AC078795.2, ENSG00000244193, SLC7A14-AS1, ENSG00000240704, SLC2A2, TNIK, ENSG00000279673, FNDC3B, RPS27AP8, ECT2, EEF1B2P8, TMEM38BP1, ENSG00000231888, LINC02015, KCNMB3, ZNF639, MFN1, AC007620.3, PEX5L, FXR1, ENSG00000237806,
SOX2, ENSG00000289435, ENSG00000278026, AC021055.1, ENSG00000243368, MCCC1, B3GNT5, ABCC5, HTR3E-AS1, VWA5B2, PSMD2, SENP2, DGKG, LINC02052, DNAJB11, TBCCD1, HRGP1, SNORD2, AC112907.3, SNORA63, SNORA4, RFC4, AC112907.1, MCF2L2P1, LINC02043,
ENSG00000223803, RTP1, MASP1, LOC101929130, BCL6-AS1, AC092941.1, AC092941.2, FGF12-AS2, AC092966.1, ENSG00000225473, AC024559.1, ENSG00000232874, LINC02037, AC046143.2, MIR3137, SDHAP2, TNK2, ENSG00000224614, TFRC, PCYT1A, RNU6-646P, ENSG00000289396, MIR922, AC055764.2, ENSG00000236246,
ZNF721, ABCA11P, PIGG, PDE6B, AC139887.1, GAK, FGFRL1, AC019103.1, SPON2, CTBP1, CTBP1-DT, MAEA, AC147067.1, TACC3, NSD2, ZFYVE28, AL645924.1, SH3BP2, ADD1, AL121750.1, SLC75A1, ENSG00000249673, HGFAC, OR7E162P, EVC2,
CRMP1, WFS1, BLOC1S4, TADA2B, AC097381.3, ABLIM2, ENSG00000290015, SH3TC1, ACOX3, TRMT44, CPZ, WDR1, RNA5SP155, ENSG00000289865, AC025539.1, RAB28, ENSG00000246095, CPEB2-DT, FGFBP1, PROM1, ENSG00000286888, PPARGC1A, ENSG00000251638, EEF1A1P21, ARAP2,
ARAP2-AS1, ENSG00000249863, TBC1D1, RNA5SP158, AC108471.3, ENSG00000231707, ENSG00000250568, RHOH, RPL37P14, RBM47, UCHL1, UCHL1-DT, RPL12P20, LIMCH1, AC108050.1, ENSG00000285454, SHISA3, ATP8A1, ENSG00000260519, GUF1, LOC107986277, AC107398.2, TEC, SLAIN2, SNORA26,
MIR4449, LNX1, AC110792.2, SRD5A3-AS1, CRACD, PAICS, PPAT, AC093725.2, LINC02496, RNU2-40P, MIR1269A, LOC124900175, UGT2B28, ENSG00000249956, OPRPN, JCHAIN, RNU6-784P, AC009570.1, NPFFR2, ADAMTS3, ENSG00000270665, RASSF6, CXCL1, PPBP, ENSG00000288796,
PPBPP2, CXCL2, EREG, PARM1, CDKL2, SEPTIN11, ENSG00000289586, ENSG00000289443, LOC101928893, ENSG00000249307, CFAP299, BMP3, RASGEF1B, LOC124900890, ENSG00000250325, TMEM150C, SEC31A, PLAC8, ENSG00000250677, RMP24P1, ARHGAP24, AFF1, C4orf36, SPARCL1, ENSG00000249973,
ABCG2, HERC5, HERC3, TIGD2, GPRIN3, AC105445.1, ENSG00000227118, EIF4E, AC019131.1, AC019131.3, METAP1, ADH5, LOC100507053, DDIT4L, DDIT4L-AS1, LINC01216, SLC39A8, RPL21P49, UBE2D3, ENSG00000246560, CISD2, BDH2, ARHGEF38, ENSG00000250522, GSTCD
